Gene list: akr1c3
Species: Homo sapiens
Database: Harmonizome dataset GeneRIF Biological Term Annotations
Description: aldo-keto reductase family 1, member C3. This gene encodes a member of the aldo/keto reductase superfamily, which consists of more than 40 known enzymes and proteins. These enzymes catalyze the conversion of aldehydes and ketones to their corresponding alcohols by utilizing NADH and/or NADPH as cofactors. The enzymes display overlapping but distinct substrate specificity. This enzyme catalyzes the reduction of prostaglandin (PG) D2, PGH2 and phenanthrenequinone (PQ), and the oxidation of 9alpha,11beta-PGF2 to PGD2. It may play an important role in the pathogenesis of allergic diseases such as asthma, and may also have a role in controlling cell growth and/or differentiation. This gene shares high sequence identity with three other gene members and is clustered with those three genes at chromosome 10p15-p14. Three transcript variants encoding different isoforms have been found for this gene. [provided by RefSeq, Dec 2011] (NCBI Entrez Gene Database, 8644)
Set type: biological term
Association: gene-biological term associations from literature-supported statements describing functions of genes
Measurement: association by literature curation

Genes (25):
- ABCG2 (ATP binding cassette subfamily G member 2 (JR blood group))
- AKR1C1 (aldo-keto reductase family 1 member C1)
- AKR1C2 (aldo-keto reductase family 1 member C2)
- AKR1C3 (aldo-keto reductase family 1 member C3)
- AR (androgen receptor)
- CALB2 (calbindin 2)
- CBR1 (carbonyl reductase 1)
- CYP17A1 (cytochrome P450 family 17 subfamily A member 1)
- CYP3A5 (cytochrome P450 family 3 subfamily A member 5)
- HSD17B10 (hydroxysteroid 17-beta dehydrogenase 10)
- HSD17B2 (hydroxysteroid 17-beta dehydrogenase 2)
- HSD3B1 (hydroxy-delta-5-steroid dehydrogenase, 3 beta- and steroid delta-isomerase 1)
- INHA (inhibin subunit alpha)
- INHBA (inhibin subunit beta A)
- KRT5 (keratin 5)
- LCN2 (lipocalin 2)
- NR5A1 (nuclear receptor subfamily 5 group A member 1)
- PTGDS (prostaglandin D2 synthase)
- PTGES (prostaglandin E synthase)
- PTGES2 (prostaglandin E synthase 2)
- PTGES3 (prostaglandin E synthase 3)
- SRD5A1 (steroid 5 alpha-reductase 1)
- SRD5A2 (steroid 5 alpha-reductase 2)
- UGT2B15 (UDP glucuronosyltransferase family 2 member B15)
- UGT2B17 (UDP glucuronosyltransferase family 2 member B17)
